Organism: Bos taurus
Source: Gene Ontology annotations
Aspect: biological process
Evidence codes: IEA electronic annotation

Genes annotated directly (1):
- RIPK1 (receptor interacting serine/threonine kinase 1): involved in, IEA

Further genes annotated to more specific terms (3):
- CASP6 (caspase 6)
- PARP1 (poly(ADP-ribose) polymerase 1)
- RIPK3 (receptor interacting serine/threonine kinase 3)

GO term: positive regulation of programmed necrotic cell death
Any process that increases the frequency, rate or extent of programmed necrotic cell death.
Identifier: GO:0062100
Parent terms: is a positive regulation of programmed cell death; is a regulation of programmed necrotic cell death
Regulates: positively regulates programmed necrotic cell death
Child terms with annotated genes: positive regulation of necroptotic process (4)
